SLIK (SAGA-like) complex
Arabidopsis thaliana, Gene Ontology annotations

A SAGA-type histone acetyltransferase complex that contains a smaller form of Spt7 (lacking the SPT8 binding region) than the fungal SAGA complex, and consequently lacks Spt8. The complex is involved in the yeast retrograde response pathway, which is important for gene expression changes during mitochondrial dysfunction.

Identifier: GO:0046695
Synonyms: SAGA (alt) complex; SALSA complex; SLIK/SALSA complex
Parent terms: is a SAGA-type complex
Aspect: cellular component
Evidence codes: IEA electronic annotation

Genes annotated directly (2):
- TAF6B (TBP-ASSOCIATED FACTOR 6B): part of, IEA
- TAFII59 (TATA BOX ASSOCIATED FACTOR II 59): part of, IEA
